Organism: Homo sapiens
Source: Harmonizome
Gene-disease associations curated from genetic association studies

MTHFR (cataract; hyperhomocysteinemia; disease cluster belonging to disease group vision (Genetic Association Database))
ESR1, IL6, MIF, VDR (bone resorption; The process in which specialized cells known as osteoclasts degrade the organic and inorganic portions of bone, and endocytose and transport the degradation products. (Gene Ontology, GO_0045453))
HTR2A (antidepressant medication intolerance.; disease cluster belonging to disease group psych (Genetic Association Database))
CAPZB, FAM227B, FGF7 (goiter; Enlargement of the THYROID GLAND that may increase from about 20 grams to hundreds of grams in human adults. Goiter is observed in individuals with normal thyroid function (euthyroidism), thyroid deficiency ( HYPOTHYROIDISM), or hormone overproduction ( HYPERTHYROIDISM). Goiter may be congenital or acquired, sporadic or endemic ( GOITER, ENDEMIC). (Experimental Factor Ontology, EFO_0004283))
ABCB1 (steroid weaning; disease cluster belonging to disease group unknown (Genetic Association Database))
MPO (mpo -463 a allele; disease cluster belonging to disease group cancer (Genetic Association Database))
APC (beta-catenin)
USH2A (blindness; retinitis pigmentosa; disease cluster belonging to disease group vision (Genetic Association Database))
GSTM1, GSTT1 (varicocele)
ABCA4, ABCB1, ELOVL4, LAMB3, LAMC1, LAMC2 (maculopathy)
COL1A2 (vital capacity; The volume of air that is exhaled by a maximal expiration following a maximal inspiration. (Experimental Factor Ontology, EFO_0004312))
NPSR1 (asthma; conjunctivitis, allergic; hypersensitivity; rhinitis; disease cluster belonging to disease group immune (Genetic Association Database))
ADRB2 (bronchodilator)
BRINP3, KCNB2, PDE4B, SLIT2, SPACA1 (echocardiographic traits; disease cluster belonging to disease group cardiovascular (Genetic Association Database))
CCL2 (lymphangioleiomyomatosis)
TNFRSF1A (periodic syndrome; disease cluster belonging to disease group other (Genetic Association Database))
AR, TNF (acne vulgaris;; A chronic disorder of the pilosebaceous apparatus associated with an increase in sebum secretion. It is characterized by open comedones (blackheads), closed comedones (whiteheads), and pustular nodules. The cause is unknown, but heredity and age are predisposing factors. (Experimental Factor Ontology, EFO_0003894))
SLC6A4 (dysphoria, premenstrual; disease cluster belonging to disease group other (Genetic Association Database))
MYRIP (sleep duration; duration of sleep, measured either via a self-reporting questionnaire, interview or through obversation in a sleep lab (Experimental Factor Ontology, EFO_0005271))
IL4 (candidiasis, vulvovaginal)
GNB3, HCRTR2, HFE (cluster headache; A type of headache characterized by repeated attacks of unilateral pain lasting 15 to 180 minutes and associated with local autonomic signs. (Human Phenotype Ontology, HP_0012199))
COL11A2 (osteochondrodysplasias)
MTHFD1, MTHFR, SLC19A1, TCN2 (omphalocele; A physical disorder characterized by a defect in the development of the abdominal wall muscles, resulting in the intestines, liver and other organs to remain outside of the abdomen in a sac. (Human Disease Ontology, DOID_0060327))
IFNG, IL10, IL6, TGFB1, TNF (bronchiolitis obliterans syndrome; disease cluster belonging to disease group unknown (Genetic Association Database))
TP53 (sarcoma, kaposi)
RAX (microphthalmia)
HLA-DQB1, HLA-DRB1 (influenza, human)
MSX1, SCN5A (electrocardiographic conduction measures; disease cluster belonging to disease group cardiovascular (Genetic Association Database))
GSTM1 (urinary pah metabolites; disease cluster belonging to disease group metabolic (Genetic Association Database))
HLA-DQB1, HLA-DRB1, TNF (leptospirosis; A primary bacterial infectious disease that involves systemic infection, has_material_basis_in Leptospira, which is transmitted_by contact with water, food, or soil containing urine from the infected animals. The infection has_symptom jaundice, has_symptom chills, has_symptom fever, has_symptom muscle pain, and has_symptom hepatomegaly. (Human Disease Ontology, DOID_2297))

Collection: GAD Gene-Disease Associations
